# Neuron, Brain, Glioblastoma

Organism: Homo sapiens
Source: CellMarker 2.0
Tissue: Brain
Condition: Glioblastoma

Marker genes (13):
- CD24 (CD24 molecule): experiment (PMID 32641768)
- FABP7 (fatty acid binding protein 7): experiment (PMID 34228647)
- GABRA1 (gamma-aminobutyric acid type A receptor subunit alpha1): experiment (PMID 31815646)
- NCAM2 (neural cell adhesion molecule 2): experiment (PMID 35303420)
- NEEL: experiment (PMID 31815646)
- NRCAM (neuronal cell adhesion molecule): experiment (PMID 35303420)
- OLIG2 (oligodendrocyte transcription factor 2): experiment (PMID 31534165)
- PTPRZ1 (protein tyrosine phosphatase receptor type Z1): experiment (PMID 34228647)
- SHISA9 (shisa family member 9): experiment (PMID 35303420)
- SLC12A5 (solute carrier family 12 member 5): experiment (PMID 31815646)
- SNAP25 (synaptosome associated protein 25): experiment (PMID 35459228)
- SYT1 (synaptotagmin 1): experiment (PMID 31815646)
- β-Tubulin III: experiment (PMID 32788653)

Cell Ontology: CL:0000540
Papers: ER stress and UPR activation in glioblastoma: identification of a noncanonical PERK mechanism regulating GBM stem cells through SOX2 modulation. Cell death & disease 2019 (PMID 31534165) | Immune landscapes associated with different glioblastoma molecular subtypes. Acta neuropathologica communications 2019 (PMID 31815646) | Single-cell RNA-seq reveals that glioblastoma recapitulates a normal neurodevelopmental hierarchy. Nature communications 2020 (PMID 32641768) | EGFR/FOXO3a/BIM signaling pathway determines chemosensitivity of BMP4-differentiated glioma stem cells to temozolomide. Experimental & molecular medicine 2020 (PMID 32788653) | Key molecular alterations in endothelial cells in human glioblastoma uncovered through single-cell RNA sequencing. JCI insight 2021 (PMID 34228647) | Single-cell landscapes of primary glioblastomas and matched explants and cell lines show variable retention of inter- and intratumor heterogeneity. Cancer cell 2022 (PMID 35303420) | ZNF117 regulates glioblastoma stem cell differentiation towards oligodendroglial lineage. Nature communications 2022 (PMID 35459228)
